Phenotype: progressively decreasing vegetative cell population growth rate followed by return to normal growth rate
Species: Schizosaccharomyces pombe
Database: PomBase single-locus phenotype annotations
Description: A cell population phenotype in which vegetative cell population growth is slower than normal for several generations, with the population growth rate decreasing over successive generations, after which the population resumes growing at a normal or near-normal rate.
Identifier: FYPO:0005394
Synonyms: progressively decreasing cell population growth rate followed by return to normal growth rate during vegetative growth; progressively reduced vegetative cell population growth rate followed by return to normal growth rate
Parent terms: is a decreased vegetative cell population growth

Genes whose perturbation gives this phenotype (1):
- trt1 (telomerase reverse transcriptase Trt1): trt1delta (deletion, cell growth assay) PMID:18160711; trt1delta (deletion, cell growth assay) PMID:12196391; trt1-D743A (amino_acid_mutation, Not assayed or wild type, cell growth assay) PMID:18160711
